Organism: Homo sapiens
Source: ENCORI (starBase), predicted sites supported by Argonaute CLIP-seq

Targets (1909):
AAK1, AAMP, ABAT, ABCA1, ABCA2, ABCB8, ABCC5, ABCF2, ABCF3, ABHD14B, ABHD17C, ABI2, ABLIM1, AC004223.3, AC008012.1, AC010547.4, AC011511.4, AC013489.1, AC020765.6, AC022826.2, AC068946.2, AC091551.1, AC092073.1, AC097634.4, AC106886.5,
AC118553.2, AC126283.1, AC132217.2, AC138696.1, AC245033.1, ACACA, ACADVL, ACAP3, ACER3, ACP2, ACSF3, ACSL6, ACTB, ACTG1, ACTR1B, ACTR3B, ACVR1B, ACVR2B, ACVRL1, ADAM12, ADAMTS2, ADAP1, ADARB1, ADCY1, ADCY3,
ADCY6, ADD3, ADM2, ADNP2, AFAP1, AFF1, AFMID, AGAP2, AGFG2, AGO1, AGO4, AGPAT3, AGTRAP, AHCYL1, AHRR, AIF1L, AK1, AK2, AK4, AKAP13, AKIRIN1, AKNA, AKT1, AKT2, AL031708.1,
AL135905.2, AL157935.2, AL358472.7, ALDH1A2, ALDH6A1, ALPK3, ALX4, AMER2, AMER3, AMMECR1, AMOTL2, AMPD2, ANGEL1, ANKFY1, ANKHD1, ANKHD1-EIF4EBP3, ANKRD10, ANKRD11, ANKRD34A, ANKRD40, ANKRD52, ANKRD54, ANKS6, ANO6, ANO7,
ANPEP, ANTXR1, AP000295.1, AP000781.2, AP1B1, AP3S2, AP5B1, AP5S1, APC2, APH1A, APLN, APOA2, APOBEC3C, AR, ARAF, ARF3, ARFGEF3, ARHGAP1, ARHGAP17, ARHGAP35, ARHGAP39, ARHGDIA, ARHGEF2, ARHGEF39, ARHGEF4,
ARID1A, ARID1B, ARID2, ARID3A, ARID3B, ARID4A, ARID5B, ARL10, ARL2, ARL2BP, ARL4C, ARL5B, ARL8A, ARMC6, ASAP1, ASB1, ASF1B, ASH1L, ASIC1, ATCAY, ATF3, ATF7, ATG10, ATG9A, ATL3,
ATP1A2, ATP5F1A, ATP5F1D, ATP6V0E2, ATP6V1C1, ATP7B, ATP8B1, ATP8B2, ATP9A, ATXN1, ATXN1L, ATXN2, ATXN2L, B3GAT3, B3GLCT, B4GALNT4, B4GALT1, BAG5, BAIAP2, BAX, BAZ2A, BBC3, BCAP29, BCAR1, BCAT2,
BCL2L11, BCL2L13, BCL2L2, BCL2L2-PABPN1, BCL3, BCL7B, BCL9L, BEGAIN, BEND3, BET1L, BFAR, BGN, BICD2, BICDL1, BICRA, BLCAP, BLOC1S3, BLOC1S4, BLTP3A, BMI1, BMP1, BMP2, BMP2K, BMP7, BMPR2,
BPTF, BRD4, BRI3BP, BRPF3, BRSK2, BSDC1, BSN, BTBD7, BTF3L4, BTG2, BTRC, BYSL, C16orf54, C19orf12, C19orf47, C19orf53, C1orf198, C1orf216, C1QTNF6, C1RL, C2orf68, C4orf46, C5orf22, C6orf132, CABIN1,
CABLES2, CACNA1E, CACNA2D2, CACNB1, CALM1, CALM3, CALR, CALU, CAMK2A, CAMKK2, CAMTA2, CANX, CAPN1, CAPN10, CAPN15, CAPN5, CAPNS1, CARNS1, CASKIN2, CAVIN1, CBFA2T3, CBL, CBX5, CBX6, CBX7,
CBX8, CC2D1A, CCDC117, CCDC120, CCDC186, CCDC28A, CCDC68, CCDC80, CCDC86, CCDC97, CCND2, CCNF, CCNI, CCR6, CD53, CD74, CD83, CDC25B, CDC37, CDC42BPA, CDC42EP1, CDC42EP4, CDC42SE1, CDC50A, CDCA3,
CDCP1, CDH1, CDH5, CDK16, CDK17, CDK19, CDK2, CDK2AP2, CDK6, CDK8, CDKN1A, CDR2L, CDS2, CDT1, CDV3, CDX2, CEACAM1, CEBPA, CELF1, CELSR2, CELSR3, CEMIP, CEMIP2, CENPT, CENPV,
CERCAM, CERK, CERS2, CFDP1, CGGBP1, CGN, CHAF1B, CHD1L, CHD4, CHD8, CHERP, CHL1, CHMP1B, CHRM2, CHRNA2, CHST15, CHST3, CHSY1, CHTF8, CHURC1, CIITA, CIRBP, CISH, CIT, CIZ1,
CKMT1A, CLCC1, CLCF1, CLCN5, CLCN7, CLDN7, CLDND1, CLEC16A, CLINT1, CLIP1, CLMN, CLN8, CLSTN3, CLU, CLUH, CMIP, CNIH2, CNNM3, CNNM4, CNOT1, CNOT12, CNOT6, CNP, CNTFR, COA7,
COG8, COL15A1, COL18A1, COL1A1, COL27A1, COL2A1, COL4A6, COL5A1, COLGALT1, COMMD4, COMMD9, COPA, COPS7B, COPZ1, CORO1B, CORO1C, COX19, CPD, CPEB4, CPNE3, CPSF2, CRAMP1, CRCP, CREB1, CREB5,
CREBBP, CREBRF, CRK, CRTC1, CRTC2, CRY2, CSF1, CSK, CSNK1A1, CSNK1E, CSNK1G3, CSRP1, CSTPP1, CTC1, CTCF, CTDSPL, CTF1, CTNND2, CTSB, CTSF, CTSS, CTXN1, CUL4A, CUX1, CX3CL1,
CXCL12, CXCR4, CYB561D1, CYB5B, CYB5R3, CYP26B1, CYTH2, DAB2IP, DAP, DAZAP1, DBF4B, DBNDD1, DCAF7, DCHS1, DCP2, DCTN1, DCTN2, DCTN5, DDA1, DDHD1, DDOST, DDX17, DDX42, DDX51, DEF8,
DEGS1, DENND2B, DENR, DERPC, DES, DESI1, DET1, DFFA, DGCR2, DGKD, DGKE, DGUOK, DHCR24, DHCR7, DHFR, DHFR2, DHRS3, DHTKD1, DHX30, DHX33, DHX34, DHX37, DHX57, DIAPH1, DIPK1B,
DMAC2L, DMBX1, DMPK, DMTN, DMWD, DMXL1, DNAJA3, DNAJB12, DNAJB14, DNAJC11, DNAJC24, DNAJC5, DNASE1L1, DNASE2, DNM1, DNM2, DOCK3, DOK3, DOT1L, DPH1, DPH2, DPP8, DPP9, DPYSL2, DPYSL5,
DR1, DRC8, DSG2, DST, DTNA, DUS4L-BCAP29, DUSP22, DUSP3, DUSP4, DUSP7, DVL1, DVL3, DYNC2I2, DYSF, E2F1, E2F2, E2F3, E2F6, E2F7, EAF1, ECE1, EDF1, EDN1, EEF2K, EEIG1,
EFCAB14, EFHD2, EFNA1, EGFR, EHD1, EHD2, EHD3, EHMT1, EIF2A, EIF2AK1, EIF2AK2, EIF2B1, EIF3F, EIF4A1, EIF4A2, EIF4G1, EIF4H, ELF1, ELF3, ELF4, ELOA, EMC1, EME2, EMP2, ENG,
ENTREP3, EPB41, EPB41L1, EPDR1, EPHA2, EPHB4, EPOR, EPSTI1, ERBB2, ERBB3, ERC1, ERF, ERGIC3, ERN1, ERO1B, ERRFI1, ESYT2, ETF1, EVL, EXOC7, EXOSC6, EXPH5, EXTL3, EYA3, EZH1,
F11R, F2R, FAABTP, FAAP24, FADD, FADS2, FAF2, FAIM2, FAM117B, FAM131A, FAM168A, FAM168B, FAM174B, FAM177A1, FAM193B, FAM20B, FAM219A, FAM219B, FAM222B, FAM53C, FAM8A1, FANCE, FASN, FASTK, FBLIM1,
FBRS, FBXL16, FBXL20, FBXL7, FBXO21, FBXO28, FBXO31, FBXO33, FBXO46, FBXW11, FBXW8, FDFT1, FGD4, FGF1, FGFR1, FGFR3, FGFR4, FKBP14, FKBP1A, FKBP1C, FLAD1, FLNA, FLNB, FLNC, FLOT2,
FLYWCH1, FOS, FOSL2, FOXC1, FOXF2, FOXG1, FOXJ3, FOXK1, FOXN3, FOXO1, FOXO3, FOXP1, FOXP4, FOXRED2, FRMD8, FRS2, FSTL1, FSTL4, FURIN, FUT1, FXN, FYN, FZD2, FZD4, GABARAPL1,
GABRE, GALNT10, GAN, GANAB, GAPDH, GARRE1, GATA2, GATAD1, GATD1, GCLM, GCN1, GDF7, GDI1, GEMIN4, GFAP, GFOD1, GGA1, GGA2, GGA3, GID4, GIGYF1, GIPC1, GLDN, GLE1, GLI3,
GLOD4, GMEB2, GMPR2, GNA12, GNA13, GNAI2, GNB4, GNE, GNG12, GOLGA1, GOLGA3, GOLGB1, GOSR1, GPAM, GPAT4, GPATCH11, GPATCH2L, GPATCH8, GPC1, GPD2, GPI, GPR108, GPR153, GPR180, GPRC5A,
GPS1, GPT2, GRAMD2B, GRB10, GRB2, GREM1, GRHL2, GRIA2, GRIA4, GRIN1, GRK2, GRK6, GSN, GTF2A1, GTF2F1, GTF3C4, GTPBP1, H2AZ2, H6PD, HACD2, HACD3, HADHA, HAUS4, HBA1, HCFC1,
HCFC2, HDGF, HDLBP, HEATR1, HECTD3, HECTD4, HEG1, HELLS, HERPUD2, HGSNAT, HIC2, HID1, HIF1AN, HIF3A, HILPDA, HIP1, HIPK1, HIPK2, HK2, HLA-DRB5, HM13, HMBOX1, HMG20A, HMG20B, HMGA1,
HMGXB4, HNF4A, HNRNPUL1, HOOK3, HOXA10, HOXA11, HOXB7, HOXB8, HOXD11, HPCAL1, HPSE, HRC, HS1BP3, HS3ST1, HSPG2, HUWE1, HYOU1, IBA57, ICE2, ID1, IDH3G, IFNAR2, IFNLR1, IGF1R, IGF2,
IGF2BP1, IGFBP5, IGFN1, IGSF9B, IKZF1, IKZF2, IL13RA1, IL17RD, IL18BP, IL1B, IL2RB, IL4R, IL6R, IL6ST, ILF3, ILK, ILRUN, INA, INCENP, INF2, ING5, INSR, INTS7, IP6K1, IP6K2,
IPO13, IPO9, IQSEC1, IQSEC2, IRAK2, IRGQ, IRS4, ITCH, ITGA3, ITGA5, ITGB5, ITM2B, ITSN1, IVD, JDP2, JMY, JPT2, JRK, JUN, JUP, KAT2A, KAT6A, KAT8, KCNB1, KCNC1,
KCNC3, KCNH6, KCNJ10, KCNK1, KCTD12, KCTD15, KCTD20, KCTD5, KCTD7, KDELR1, KDM2A, KDM3B, KDM6B, KHDC4, KHNYN, KHSRP, KIAA0319L, KIAA0930, KIAA1143, KIAA1217, KIAA1549, KIAA1671, KIAA1958, KIF1A, KIF1B,
KIF1C, KIFC2, KIRREL1, KLF16, KLF2, KLF6, KLF7, KLHDC10, KLHL21, KLK4, KLK6, KMT2A, KMT2D, KNOP1, KPNA6, KRI1, L1CAM, LAD1, LAMTOR1, LAMTOR3, LARP1, LARP4B, LASP1, LCOR, LDB3,
LDLR, LDLRAP1, LDOC1, LEPROT, LETMD1, LGALS3BP, LIG1, LIMA1, LIMD1, LIMK2, LIN52, LIPG, LLGL1, LMBR1L, LMLN, LMNB2, LMTK3, LNPEP, LNPK, LONRF2, LPIN2, LRFN1, LRIG2, LRP10, LRP1B,
LRP5, LRP8, LRPAP1, LRRC14, LRRC32, LRRC41, LRRC57, LRRC8A, LRRC8B, LSM14A, LTBP2, LTBP3, LUZP1, LY6E, LYNX1, LYPD3, LYPLA2, LYRM2, LYRM7, LYSMD1, LZIC, LZTS3, MACF1, MADD, MAGI3,
MAMDC2, MAP1A, MAP1B, MAP2K7, MAP3K11, MAP3K20, MAP3K3, MAP3K9, MAP4, MAPK1, MAPK12, MAPK3, MAPK8IP3, MAPKAP1, MAPKBP1, MAPRE3, MARCHF8, MARS1, MARVELD1, MAST3, MAST4, MAT2B, MATCAP2, MAU2, MAVS,
MAZ, MBD1, MBD3, MCAM, MCCC2, MCM2, MCRIP1, MDK, MDM2, MDM4, MECP2, MED1, MED11, MED15, MED29, MEF2A, MEF2C, MEN1, MEPCE, MESD, MET, METTL2A, METTL2B, MEX3A, MEX3B,
MFHAS1, MFN2, MFNG, MFSD8, MGAT4A, MGLL, MGME1, MGRN1, MGST1, MIDEAS, MIDN, MIEF1, MIEF2, MIER2, MIGA1, MKRN3, MLEC, MLLT6, MLX, MLXIP, MMACHC, MMD, MMP1, MMRN2, MMS19,
MNT, MOB3A, MOBP, MPC2, MPI, MPRIP, MPZL1, MPZL3, MRAS, MRI1, MRNIP, MRPL30, MRPS16, MRPS2, MRPS25, MRPS27, MRRF, MSH6, MSI1, MTAP, MTCL2, MTDH, MTHFR, MTHFSD, MTMR14,
MTPAP, MTURN, MTUS1, MXD4, MYADM, MYBBP1A, MYL9, MYO1C, MYO1D, MYO5C, MYO9A, MZT2A, MZT2B, N4BP2L2, N4BP3, NAA40, NABP2, NACC1, NAPA, NAPB, NARF, NAT16, NAV2, NBEA, NBL1,
NCAPD2, NCAPH2, NCDN, NCLN, NCOA3, NCOA7, NCOR2, NCR3LG1, NCS1, NDST1, NDUFS7, NECAP2, NECTIN1, NECTIN2, NEK6, NELFA, NEO1, NF1, NF2, NFAT5, NFATC2, NFATC2IP, NFATC4, NFE2L1, NFIB,
NFIC, NFIX, NFKBIB, NFYA, NHERF2, NHSL3, NIBAN2, NID1, NISCH, NKIRAS2, NME4, NMNAT2, NMT1, NOL4L, NOL6, NOL9, NOM1, NONO, NOP9, NOS3, NOTCH1, NOVA1, NOVA2, NPLOC4, NPRL3,
NPTXR, NR1H2, NR6A1, NRARP, NRAS, NRGN, NRSN1, NRXN3, NSD1, NSD2, NSMF, NSRP1, NT5DC2, NT5DC3, NTRK2, NUAK1, NUAK2, NUB1, NUCB1, NUCKS1, NUDCD3, NUDT19, NUDT3, NUDT5, NUP155,
NUP188, NUP62, NUPR1, NXPE3, OAS3, ODF2L, ONECUT2, ONECUT3, ORC2, ORC6, OSBPL5, OTUD4, OVCA2, P2RX5-TAX1BP3, P3H3, PABIR2, PABPN1, PACS1, PAFAH2, PAICS, PAIP2B, PANK3, PAQR3, PAQR4, PAQR7,
PARD6G, PARVB, PATL1, PAWR, PBX1, PBXIP1, PCDH1, PCGF2, PCGF3, PCGF5, PDCD6-AHRR, PDCD7, PDCL, PDE4DIP, PDE7A, PDF, PDGFB, PDGFRB, PDHA1, PDLIM7, PDPK1, PDXK, PDXP, PEA15, PEDS1,
PEG3, PELI3, PER1, PER2, PEX14, PEX19, PFKFB2, PFKFB3, PFKFB4, PFKM, PGAM5, PGAP1, PGAP4, PGAP6, PHACTR4, PHC1, PHC2, PHF11, PHF12, PHF20, PHLDA1, PHLDB1, PHYHIP, PIGO, PIGX,
PIP4K2A, PIP4K2B, PIP5K1A, PITPNA, PITPNM2, PITX1, PJA2, PKMYT1, PKP2, PLA2G12A, PLAUR, PLCD3, PLCXD1, PLEC, PLEKHA5, PLEKHA6, PLEKHG4, PLEKHO2, PLIN4, PLIN5, PLPBP, PLPPR2, PLXNA1, PLXNA2, PLXNB2,
PML, PMM2, PNN, PNPO, PODXL, POFUT1, POGK, POGLUT3, POGZ, POLA2, POLDIP3, POLK, POLR1A, POLR1E, POLR1G, POLR3E, POM121, POM121C, POMT2, POU2F1, POU2F2, POU3F3, PPAN, PPARA, PPARD,
PPARGC1B, PPCDC, PPFIA1, PPHLN1, PPIF, PPIL2, PPM1F, PPM1K, PPM1L, PPP1R13L, PPP1R15B, PPP1R16B, PPP1R9A, PPP1R9B, PPP2R1A, PPP2R2C, PPP5C, PPP6C, PPP6R1, PRCC, PRDM1, PRDM11, PRDX6, PREX1, PRKAA2,
PRKAB2, PRKACA, PRKAR2A, PRKCSH, PRMT2IP, PRMT5, PROM2, PROSER3, PROX1, PRR11, PRR14L, PRRC2C, PRRG4, PRRT3, PRXL2A, PSIP1, PSMB2, PSMC4, PSMD5, PSME4, PTBP3, PTCH1, PTGFRN, PTK2, PTMS,
PTP4A1, PTPN14, PTPN18, PTPN23, PTPN3, PTPN9, PTPRF, PTPRN, PTPRS, PTTG1IP, PUM1, PURB, PVR, PXN, PYGO2, QDPR, QKI, QSOX1, R3HDM2, R3HDM4, RAB11B, RAB11FIP1, RAB11FIP3, RAB35, RAB3B,
RAB3D, RAB3GAP2, RAB40C, RAB5B, RAB6B, RABL6, RAC2, RACK1, RAD9A, RADIL, RAF1, RAI1, RANBP10, RANBP3, RAP1GAP2, RAP2B, RAPGEF1, RAPGEF5, RAPH1, RARA, RASAL2, RASD1, RASL10B, RASSF5, RAVER1,
RBAK, RBM10, RBM12B, RBM26, RBM4, RBM8A, RBMX, RBMXL1, RBSN, RC3H1, RCBTB1, RCC1, RCC1L, RCE1, RCN3, REEP2, REEP6, RELA, RELCH, RELL1, RER1, RERE, REST, RETREG2, RFFL,
RFWD3, RFX1, RHBDD2, RHOBTB1, RHOBTB3, RHOC, RIMKLB, RIMOC1, RMND5A, RNF115, RNF126, RNF166, RNF169, RNF185, RNF19B, RNF216, RNF220, RNF26, RNF38, RNF4, RNF44, ROBO4, RPAP1, RPH3A, RPL23,
RPL28, RPL37, RPL7L1, RPLP0, RPP25, RPRD2, RPS10-NUDT3, RPS17, RPS23, RPS3, RPS6KA2, RPS6KA3, RPS6KB2, RPUSD4, RREB1, RRM2B, RRP1B, RSKR, RSL1D1, RSL24D1, RTBDN, RTL10, RTL6, RTN4, RTN4RL2,
RUNX3, RUSC2, S100A11, SACK1G, SAMD1, SAMD10, SAMD8, SAMHD1, SAPCD2, SAR1B, SASH3, SATB1, SAV1, SBF1, SBNO1, SCAMP2, SCAMP4, SCAMP5, SCARB1, SCD5, SCN2B, SCN5A, SCRIB, SCRT2, SDC1,
SDC3, SDC4, SDK2, SEC22C, SEC61A1, SEH1L, SEL1L, SELENOF, SELENOI, SELENON, SELENOT, SEMA4C, SEMA6A, SEMA7A, SENP3-EIF4A1, SEPTIN10, SEPTIN11, SEPTIN8, SEPTIN9, SERF2, SERINC1, SERPINB9, SERPINH1, SETD1A, SETD1B,
SETD5, SF1, SF3A2, SFXN2, SGPL1, SGSH, SH2B1, SH3BGRL3, SH3BP2, SH3BP5L, SH3GL1, SH3RF1, SHC2, SHMT2, SHROOM4, SIAE, SIK3, SIN3A, SIRT2, SIRT3, SKAP2, SLAIN2, SLAMF7, SLC10A3, SLC16A2,
SLC17A5, SLC1A2, SLC1A4, SLC25A22, SLC25A23, SLC25A25, SLC25A39, SLC25A45, SLC26A2, SLC2A10, SLC2A3, SLC30A4, SLC30A6, SLC31A1, SLC35A2, SLC35A3, SLC35A4, SLC35B4, SLC35D2, SLC35E1, SLC35E3, SLC35F6, SLC39A1, SLC39A13, SLC39A3,
SLC43A3, SLC44A5, SLC45A4, SLC46A3, SLC67A2, SLC6A11, SLC6A17, SLC6A6, SLC6A9, SLC71A1, SLC7A1, SLC7A11, SLC7A5, SLITRK5, SMAD3, SMAD4, SMAD5, SMAD9, SMARCC2, SMARCD1, SMARCD2, SMG7, SMIM3, SMNDC1, SMOC1,
SMU1, SNAPC4, SNRNP70, SNTB2, SNX27, SNX29, SOBP, SOD2, SORBS3, SORT1, SOX12, SOX4, SP1, SPAG7, SPATA2, SPC24, SPCS3, SPDEF, SPECC1L, SPEN, SPHK1, SPHK2, SPPL2B, SPPL3, SPRED2,
SPRING1, SPRY4, SPSB1, SPTBN2, SRC, SRCAP, SREBF1, SREBF2, SRFBP1, SRGAP1, SRRM1, SRRM2, SRSF10, SS18, SS18L1, SSH1, SSNA1, SSR3, ST3GAL1, ST3GAL2, ST6GAL1, ST6GALNAC6, ST8SIA5, STAC, STAT3,
STC2, STIM1, STIM2, STIP1, STK10, STK24, STK25, STK40, STOM, STX16, STX1B, STX3, STX6, STXBP1, SUFU, SUGP2, SUPT6H, SURF4, SUSD6, SYNGR2, SYNJ2BP, SYT11, SYVN1, SZRD1, SZT2,
TAF1D, TAF5L, TAF8, TAGLN, TAGLN2, TAL1, TANC2, TAOK2, TARBP2, TAX1BP3, TBC1D13, TBC1D14, TBC1D16, TBC1D2B, TBC1D5, TBL1X, TBR1, TCAIM, TCEA2, TCEAL2, TCF7L2, TCFL5, TCN2, TEAD1, TEAD3,
TET3, TFDP1, TFF1, TFPI, TFRC, TGFBRAP1, TGIF2, TGM2, TGOLN2, THBD, THEM4, THRA, THRAP3, THSD4, TIMCC, TIMM17B, TIMP2, TIMP3, TLCD4, TLE5, TLN1, TM9SF4, TMBIM1, TMC7, TMED7,
TMED8, TMEM106C, TMEM109, TMEM127, TMEM132A, TMEM154, TMEM161A, TMEM164, TMEM170A, TMEM192, TMEM201, TMEM209, TMEM214, TMEM245, TMEM25, TMEM250, TMEM256, TMEM41B, TMEM63A, TMEM63C, TMEM64, TMEM67, TMEM80, TMF1, TMOD2,
TMPO, TMUB2, TMX4, TNFAIP3, TNFRSF10A, TNFRSF10C, TNFRSF10D, TNFRSF13C, TNFRSF1B, TNRC18, TNRC6A, TNRC6B, TNS1, TOB2, TOMM34, TOMM40, TOR1A, TOR1AIP2, TOR1B, TOR2A, TP53I11, TP53INP2, TP53RK, TPD52L2, TPM4,
TPRG1L, TPRN, TPTEP2-CSNK1E, TRABD, TRAF3, TRAF3IP2, TRAF4, TRAF7, TRAK1, TRAM2, TRAPPC10, TRAPPC14, TRAPPC4, TRIM14, TRIM2, TRIM65, TRIOBP, TRIP6, TRMT2A, TRMT61A, TRNP1, TRO, TSC22D3, TSC22D4, TSEN2,
TSKU, TSPAN14, TSPAN18, TSPAN4, TSPAN9, TSR1, TSR2, TTC39A, TTC5, TTC8, TTC9, TTPAL, TTYH3, TUB, TUBB4A, TWF2, TYRO3, UAP1L1, UBAP1, UBE2B, UBE2G2, UBE2R2, UBE2W, UBE2Z, UBFD1,
UBIAD1, UBL4A, UBN2, UBR1, UBR2, UBR5, UCK1, UCK2, UGCG, UGT8, ULK1, UNG, UNKL, URB1, URI1, URM1, USB1, USF2, USP20, USP22, USP31, USP42, USP9X, VAMP2, VANGL1,
VANGL2, VAPB, VASH1, VCL, VCP, VEGFA, VEZF1, VKORC1L1, VMA12, VPS13D, VPS28, VPS35, VPS37C, VPS41, VPS4A, VPS53, VSTM2L, VTI1B, WARS1, WASF2, WBP2, WDFY1, WDR6, WDR62, WDR73,
WDR77, WDR82, WDTC1, WFS1, WIPF2, WIZ, WLS, WNK1, WNK2, WNK4, XBP1, XIAP, XIRP1, XPC, XPNPEP3, XPO4, XPO7, XPR1, XRCC2, XYLT2, YLPM1, YME1L1, YOD1, YTHDF1, YY1,
Z83844.2, ZBED4, ZBED6, ZBTB24, ZBTB38, ZBTB39, ZBTB4, ZBTB47, ZBTB7B, ZC3H11A, ZC3H18, ZC3HAV1, ZCCHC14, ZCCHC2, ZCCHC3, ZDHHC12, ZDHHC18, ZDHHC3, ZDHHC8, ZDHHC9, ZER1, ZFHX3, ZFP36L1, ZFP41, ZFP91,
ZHX2, ZHX3, ZIC2, ZKSCAN1, ZKSCAN5, ZKSCAN8, ZMAT3, ZMIZ1, ZMIZ2, ZNF134, ZNF142, ZNF202, ZNF207, ZNF23, ZNF25, ZNF275, ZNF3, ZNF317, ZNF320, ZNF367, ZNF383, ZNF395, ZNF430, ZNF431, ZNF445,
ZNF468, ZNF469, ZNF500, ZNF512B, ZNF516, ZNF526, ZNF561, ZNF592, ZNF597, ZNF605, ZNF609, ZNF618, ZNF619, ZNF620, ZNF621, ZNF629, ZNF641, ZNF687, ZNF703, ZNF710, ZNF738, ZNF746, ZNF76, ZNF768, ZNF770,
ZNF789, ZNF791, ZNF827, ZNF91, ZNFX1, ZNRF3, ZSWIM3, ZXDB, ZYX

microRNA: hsa-miR-4731-5p
